Disease: Vohwinkel syndrome
Species: Xenopus laevis
Database: Alliance of Genome Resources disease annotations
Description: A syndrome characterized by severe, honeycomb-patterned palmoplantar keratosis, constrictions on the fingers and toes leading to autoamputation and mild to moderate congenital sensorineural hearing loss that has material basis in heterozygous mutation in the GJB2 gene on chromosome 13q12.11.
Identifier: DOID:0111339
Synonyms: congenital deafness with keratopachydermia and constrictions fo fingers and toes; congenital deafness with keratopachydermia and constrictions of fingers and toes; keratoderma hereditarium mutilans; KHM; mutilating keratoderma; mutilating keratoderma of Vohwinkel
Parent terms: is a autosomal dominant disease; is a sensorineural hearing loss; is a syndrome; is a palmoplantar keratosis; is a Congenital Hand Deformities; is a Multiple Abnormalities
Evidence codes: IEA electronic annotation

Associated genes (2):
- gjb2.L (gap junction protein beta 2 L homeolog): implicated via orthology, IEA based on GJB2 (Hsa)
- gjb2.S (gap junction protein beta 2 S homeolog): implicated via orthology, IEA based on GJB2 (Hsa)
